cholesterol transporter activity (GO:0017127)
Caenorhabditis elegans, WormEnrichr library GO Molecular Function 2018

Set type: genes annotated to a Gene Ontology molecular function

Genes (9):
abcx-1, wht-1, wht-2, wht-3, wht-4, wht-5, wht-6, wht-7, wht-8
